Hypoplastic ischia
Homo sapiens, DisGeNET, all sources

UMLS: C1859447
Class: Finding

Score 0.1 to 0.3 (14):
- COL2A1 (collagen type II alpha 1 chain)
- COL11A1 (collagen type XI alpha 1 chain)
- COL11A2 (collagen type XI alpha 2 chain)
- FGFR2 (fibroblast growth factor receptor 2)
- INPPL1 (inositol polyphosphate phosphatase like 1)
- TBX15 (T-box transcription factor 15)
- TRIP11 (thyroid hormone receptor interactor 11)
- CUL7 (cullin 7)
- OBSL1 (obscurin like cytoskeletal adaptor 1)
- KAT6B (lysine acetyltransferase 6B)
- PAM16 (presequence translocase associated motor 16)
- CDCA7 (cell division cycle associated 7)
- CCDC8 (coiled-coil domain containing 8 subunit of 3M complex)
- IFT43 (intraflagellar transport 43)
